# MYOD1 (myogenic differentiation 1) (part 3 of 5)

Organism: Homo sapiens
Source: UniBind robust binding sites
Method: ChIP-seq peaks with a well-placed motif match, within 1000 bases of a transcription start site; from most of the collection's experiments

Genes with a site, most supported first, continued:
PIGC SUCO RC3H1 RC3H1-DT RABGAP1L-DT RABGAP1L-AS1 CACYBP LOC105371622 KIAA0040 COP1 ENSG00000236021 BRINP2 AL136114.1 RALGPS2 ANGPTL1 FAM20B TOR3A ABL2 TOR1AIP1 AL353708.3 CEP350 AL353708.1 QSOX1 LHX4 ENSG00000225857
KIAA1614 KIAA1614-AS1 ENSG00000251520 AL162431.1 STX6 ENSG00000288574 AL355482.1 ENSG00000232096 LAMC1 NMNAT2 SMG7-AS1 RGL1 ARPC5 COLGALT2 ENSG00000290066 EDEM3 NIBAN1 IVNS1ABP ENSG00000273004 AL136987.1 LOC107985241 RGS2 CDC73 CFH ENSG00000289697
CFHR3 ZBTB41 ENSG00000290127 DENND1B C1orf53 LINC00862 LOC124900414 GPR25 INAVA ASCL5 CSRP1-AS1 NAV1 AC092800.1 MIR5191 ENSG00000232296 GPR37L1 ARL8A PTPN7 LGR6 PPP1R12B RNU6-89P LOC100420423 ENSG00000290909 TMEM183A MYOG
ENSG00000224671 FMOD ENSG00000236430 SOX13 REN GOLT1A RPL21P19 ENSG00000226330 PPP1R15B ENSG00000288934 MDM4 ENSG00000236779 AL512306.3 CNTN2 LEMD1 MIR135B NUCKS1 AVPR1B IKBKE RASSF5 IL10 ENSG00000271680 CD46 ENSG00000203709 G0S2
UTP25 SERTAD4 ENSG00000203706 BPNT2P1 RCOR3 TRAF5 NEK2 NEK2-DT DTL INTS7 AC092803.1 AC092803.4 ATF3 ENSG00000226036 NSL1 TATDN3 ANGEL2 KCNK2 KCTD3 GPATCH2 SPATA17 EPRS1 C1orf115 MTARC2 AL513314.1
BROX AIDA AL929091.1 TLR5 LOC124904522 CCDC185 ENSG00000227002 CAPN2 ENSG00000288999 FBXO28 WDR26 DNAH14 LOC102723834 EPHX1 MIR6741 PYCR2 ENSG00000255835 SDE2 ENSG00000289341 H3-3A LINC01703 ACBD3 MIXL1 LIN9 PSEN2
ENSG00000288674 ENSG00000228525 ENSG00000230005 LOC105373289 LINC02809 OBSCN RNA5SP19 RHOU ABCB10 GALNT2 RPS24P4 AGT RNA5SP79 ENSG00000227934 TRIM67 EGLN1 MAP10 PCNX2 ENSG00000251508 RNU4-77P KCNK1 ENSG00000289305 LOC124904553 COA6 COA6-AS1
TARBP1 ENSG00000289057 AL160408.2 IRF2BP2 ENSG00000289377 RN7SL668P LINC02971 ENSG00000258082 LINC01348 TBCE LOC124904559 LYST ERO1B ENSG00000237922 LGALS8 LGALS8-AS1 AL359921.2 ACTN2 MTR CHRM3 HMGCS1P1 FMN2 AL358176.4 RPS11P2 AL359764.2
FH ENSG00000213026 TUBB8P6 ENSG00000277099 RN7SKP12 AKT3-IT1 AL590483.2 ENSG00000289439 SPMIP3 CATSPERE AL451007.2 C1orf202 HNRNPU BX323046.1 DRC8 ENSG00000272195 SMYD3 TFB2M CNST ZNF670-ZNF695 ZNF670 LOC105373273 ZNF672 ZMYND11 RNA5SP297
WDR37 LOC124902532 ENSG00000289882 ENSG00000289994 LOC107984195 ENSG00000233117 AKR1E2 ENSG00000291045 UCN3 LOC105376381 RN7SL445P ENSG00000232807 PFKFB3 PFKFB3-AS1 LOC105376387 ENSG00000270811 SFMBT2 LINC02642 RNU6-535P TAF3 SFTA1P ENSG00000228027 CELF2-AS2 PROSER2 PROSER2-AS1
DHTKD1 CAMK1D ENSG00000289395 RNU6ATAC39P CCDC3 PHYH SEPHS1 ENSG00000289585 FRMD4A SUV39H2 ENSG00000272853 ACBD7 ENSG00000228181 MINDY3 PTER RSU1 LOC105376435 ST8SIA6 AC069023.1 ENSG00000240291 NSUN6 ARL5B MALRD1-AS1 MIR1915 SKIDA1
AL358780.1 LOC124902392 PIP4K2A MSRB2 ENSG00000286924 OTUD1 AL512603.2 PRTFDC1 AL512598.1 ENSG00000285859 LINC01516 ENSG00000290423 ENSG00000282996 WAC ENSG00000232624 AL355376.1 SVIL-AS1 LOC105376473 ENSG00000225976 MTPAP DNM1P17 MAP3K8 ENSG00000289874 ZNF438 ENSG00000288987
PARD3 CREM AL392046.1 PCAT5 LOC441666 ZNF37BP LINC01518 ENSG00000259869 CSGALNACT2 CSGALNACT2-DT ENSG00000230555 ENSG00000226808 RASSF4 TMEM72-AS1 AL353801.3 NCOA4 BMS1P1 ZNF488 ENSG00000254929 MAPK8 ARHGAP22 AC035139.1 LRRC18 VSTM4 DRGX
ASAH2 AC069547.2 SGMS1 AL512366.1 MIR605 ENSG00000223841 IPMK BICC1 PHYHIPL MRLN CCDC6 RHOBTB1 LOC107984236 ENSG00000289834 NRBF2 LOC105378333 DNAJC12 HERC4 DNA2 SUPV3L1 HK1 TSPAN15 COL13A1 ENSG00000224222 AIFM2
TYSND1 ADAMTS14 PCBD1 PSAP DDIT4 DDIT4-AS1 P4HA1 DNAJC9 DNAJC9-AS1 ANXA7 USP54 AC073389.1 SYNPO2L SYNPO2L-AS1 ENSG00000224195 ENSG00000236900 POLR3DP1 AC063962.1 KAT6B AC018511.5 DUSP13B SAMD8 VDAC2 COX6CP15 ENSG00000213513
AL391421.1 LINC00856 AL356753.1 AL133481.3 ANXA11 LINC00857 SH2D4B NRG3 AL096706.1 GHITM AL603756.1 CCSER2 LOC124902473 ENSG00000270874 SNCG ADIRF FAM25A CFL1P1 RNLS ENSG00000289952 ANKRD22 STAMBPL1 MIR107 PCGF5 HECTD2
PPP1R3C BTAF1 IDE KIF11 HHEX MYOF CEP55 PIPSL PLCE1 ENSG00000234724 PLCE1-AS1 TBC1D12 PAWRP1 SORBS1 ALDH18A1 CCNJ ENTPD1-AS1 ZNF518A AC021037.1 AL136181.1 TLL2 TM9SF3 LOC112268065 ENSG00000231398 RRP12
ZDHHC16 EXOSC1 MMS19 UBTD1 MARVELD1 MIR1287 PYROXD2 MIR6507 ENSG00000236818 SLC25A28 ENSG00000260475 COX15 CUTC ENSG00000285932 NANOGP6 CPN1 ENSG00000232230 ERLIN1 NDUFB8 ENSG00000255339 HIF1AN SEMA4G KAZALD1 KAZALD1-DT FBXW4
NPM3 KCNIP2 ARMH3 PPRC1 PITX3 GBF1 NFKB2 FBXL15 SLC68A1 TRIM8 ENSG00000272933 ARL3 SFXN2 CNNM2 LOC107984265 RPS15AP29 TAF5 CALHM2 ENSG00000234699 CALHM1 NEURL1 ENSG00000289972 RN7SL524P SFR1 GSTO2
MIR4482 CFAP58 CFAP58-DT AL589166.1 ADD3 MXI1 LOC105378482 SMC3 RBM20 ENSG00000289954 MIR4680 TCF7L2 HABP2 PLEKHS1 NHLRC2 DCLRE1A LOC101927692 GFRA1 RNU6-1090P HSPA12A ENO4 SHTN1 AC023283.1 VAX1 MIR3663
MIR3663HG EMX2 CACUL1 NANOS1 LINC03036 DENND10 PRDX3 GRK5 ENSG00000228485 RGS10 MCMBP SEC23IP PLPP4 RN7SKP167 FGFR2 ATE1 ENSG00000226864 AC063960.1 PLEKHA1 HTRA1 ENSG00000285955 ENSG00000286114 FAM24B C10orf88B C10orf88
PSTK IKZF5 ACADSB GPR26 ENSG00000231138 CHST15 AL731577.1 TEX36-AS1 ENSG00000214297 RNA5SP328 LOC124900294 INSYN2A ENSG00000283141 AL354950.2 CTAGE7P C10orf143 GLRX3 ENSG00000235010 DPYSL4 STK32C LRRC27 PWWP2B LINC02870 UTF1 TUBGCP2
CALY PRAP1 FUOM MTG1 RIC8A MIR6743 IFITM2 ENSG00000288681 B4GALNT4 AC137894.1 AC131934.1 DEAF1 TMEM80 AP006621.4 TALDO1 CEND1 AP006621.1 CHID1 LINC02688 MUC5AC TOLLIP TOLLIP-DT KRTAP5-2 KRTAP5-3 KRTAP5-4
KRTAP5-5 IFITM10 PRADX ENSG00000230834 SYT8 PRR33 IGF2 AC132217.2 TH TSPAN32 C11orf21 TSSC4 ENSG00000275666 ART1 RHOG STIM1 STIM1-AS1 AC090587.2 MIR4687 OR51R1P ENSG00000224295 TRIM6 TRIM6-TRIM34 TRIM5 OR52U1P
OR56B1 FHIP1B CNGA4 CAVIN3 LOC124902623 SMPD1 RRP8 ILK TAF10 TPP1 AC091564.6 ENSG00000255390 MRPL17 ZNF215 AC087280.2 AC027804.1 SYT9 PPFIBP2 CYB5R2 COX6CP5 LMO1 STK33 TRIM66 ENSG00000255159 AKIP1
TMEM9B ENSG00000254860 NRIP3 NRIP3-DT ENSG00000289518 SBF2 EIF4G2 LOC101928053 AC023946.1 GALNT18 ENSG00000286959 H3P33 AC124276.1 MICAL2 PARVA AC009806.1 TEAD1 AC013549.3 RRAS2 CALCB INSC LINC02682 C11orf58 PLEKHA7 RPS13
NUCB2 NCR3LG1 AC124798.2 AC124798.1 LINC02729 KCNC1 SERGEF TPH1 SAAL1 ENSG00000255254 SAA3P SAA1 TSG101 ENSG00000289499 UEVLD IGSF22 CSRP3 NAV2 PRMT3 AC090707.2 ENSG00000171714 FANCF BBOX1 ENSG00000240036 ARL14EP
ARL14EP-DT RCN1 EIF3M DEPDC7 CSTF3 CSTF3-DT ENSG00000254537 ENSG00000284969 CD59 ENSG00000255427 PDHX APIP SLC1A2 SLC1A2-AS2 PAMR1 FJX1 ENSG00000241228 MIR3973 ENSG00000280321 PRR5L RAG1 TRAF6 ENSG00000280331 IFTAP RAG2
RPL7AP56 LRRC4C AC010768.2 PRDM11 LOC105376654 AC044839.2 LINC02716 CRY2 ENSG00000289990 CREB3L1 MDK CHRM4 MIR3160-1 MIR3160-2 ATG13 HARBI1 CKAP5 LRP4-AS1 AC090589.2 PACSIN3 NR1H3 ACP2 MIR4487 PSMC3 PTPMT1
C1QTNF4 NUP160 PTPRJ OR5M2P RN7SKP259 SLC43A1 TIMM10 SMTNL1 UBE2L6 YPEL4 CTNND1 RNU6-899P LPXN GLYATL1-AS1 ENSG00000288788 RN7SKP192 STX3 PRPF19 ENSG00000257052 ENSG00000256196 SLC15A3 VPS37C VWCE TKFC DDB1
LRRC10B MIR4488 AP003559.1 LOC101927495 RPLP0P2 RAB3IL1 BEST1 LINC02733 INCENP ASRGL1 AP003306.2 AP001363.1 EEF1G TUT1 ENSG00000255508 B3GAT3 GANAB LBHD1 UQCC3 BSCL2 NXF1 WDR74 SLC3A2 ENSG00000285388 TUBAP7
LOC124902684 ATL3 RTN3 RN7SL596P NAA40 OTUB1 FLRT1 AP006333.1 STIP1 ENSG00000289486 GPR137 SLC22A11 NRXN2 SF1 ENSG00000269038 CDC42BPG MIR192 MIR194-2 PPP2R5B GPHA2 SAC3D1 ZNHIT2 AP003068.3 ENSG00000278952 SLC22A20P
SLC25A45 NEAT1 ENSG00000277599 ENSG00000278050 ENSG00000275948 ENSG00000289883 LTBP3 ENSG00000290026 MAP3K11 SIPA1 RELA RELA-DT RNASEH2C AP5B1 CFL1 GAL3ST3 SF3B2 PACS1 AP006287.2 KLC2 YIF1A AP001107.3 MRPL11 PELI3 CCS
CCDC87 SPTBN2 TOP6BL RCE1 LRFN4 MIR6860 AP001885.2 CARNS1 ENSG00000255949 GPR152 CABP4 CDK2AP2 ENSG00000289343 GSTP1 ENSG00000231793 NUDT8 ACY3 ENSG00000255147 TCIRG1 ENSG00000289908 MIR6753 C11orf24 LOC105369363 CPT1A MRGPRF
TPCN2 LINC01488 LTO1 FADD CTTN ENSG00000246889 ENSG00000236262 ENSG00000280089 KRTAP5-9 ENPP7P8 ENSG00000291247 NUMA1-AS1 MIR3165 PDE2A-AS1 ENSG00000256007 AP003065.2 ARAP1 P2RY2 LOC124902709 ARHGEF17 RELT PLEKHB1 RAB6A AP002770.1 UCP2
C2CD3 ENSG00000212961 KCNE3 LIPT2 LIPT2-AS1 ENSG00000279353 AP001972.4 ENSG00000255136 TPBGL KLHL35 GDPD5 AP001922.2 DGAT2 DGAT2-DT LRRC32 TSKU TSKU-AS1 ACER3 GDPD4 AQP11 INTS4 KCTD14 THRSP GAB2 NARS2
TENM4-AS1 PRCP DDIAS RAB30-DT TMEM126B CCDC83 ENSG00000279742 ME3 AP003059.2 PRSS23 FZD4 FZD4-DT TMEM135 CTSC LOC101929174 NOX4 CHORDC1 ENSG00000280367 ENSG00000255187 MTNR1B CEP295 HEPHL1 PANX1 ENSG00000250519 FUT4
SRSF8 SESN3 ENSG00000245552 FAM76B CEP57 MTMR2 MIR1260B MAML2 ARHGAP42 CEP126 BIRC2 ENSG00000288833 AP002961.1 GUCY1A2 CWF19L2 ENSG00000270969 SLN SLC35F2 ACAT1 AP002433.1 NPAT ATM C11orf65 POGLUT3 POU2AF3
POU2AF1 AP002008.1 ENSG00000254450 ALG9 CFAP68 FDXACB1 ENSG00000258529 CRYAB HSPB2 HSPB2-C11orf52 BCO2 RNU6-44P ENSG00000288070 NCAM1 ENSG00000227487 NXPE2 CADM1 BUD13 BUD13-DT AP006216.3 PCSK7 BACE1 IL10RA ATP5MG AP001267.1
ENSG00000285827 KMT2A ARCN1 TREH DDX6 AP004609.3 BCL9L MIR4492 CENATAC ENSG00000255121 RPS25 TRAPPC4 ENSG00000283704 SLC37A4 HMBS H2AX ENSG00000289124 HINFP ABCG4 DRC12 CBL ENSG00000254590 ENSG00000254892 ENSG00000255377 AP001360.3
LOC105369527 TLCD5 GRIK4 MIR125B1 MIR100HG JHY BSX AP000926.2 LOC124900305 OR6T1 ENSG00000229254 OR8Q1P ENSG00000254509 ENSG00000254941 ENSG00000254943 ROBO4 HEPACAM SLC37A2 TMEM218 KRT18P59 ENSG00000289631 ENSG00000149557 LOC403312 STT3A ENSG00000255027
VSIG10L2 AP000821.1 RPUSD4 SIRAL1 TIRAP ENSG00000278215 ENSG00000257271 ENSG00000279358 LOC105369558 LOC101929473 ENSG00000289093 KCNJ5 ARHGAP32 ENSG00000289223 LINC02873 ENSG00000254842 AP003025.2 LINC02730 LINC02731 JAM3 ENSG00000254481 ACAD8 THYN1 B3GAT1-DT AP001999.3
SLC6A13 RNU7-103P AC006205.1 RAD52 ERC1 AC004803.1 ENSG00000256902 ENSG00000288984 NRIP2 ENSG00000289980 AC005912.2 ENSG00000227081 ENSG00000283138 AC005906.2 VWF CD9 RN7SL391P LTBR CD27-AS1 TAPBPL NCAPD2 MRPL51 ENSG00000269968 CHD4 ENSG00000285238
ACRBP ZNF384 ENSG00000289303 MLF2 ENSG00000111671 RPL13P5 ENO2 U47924.1 C1R C1RL C1RL-AS1 PEX5 AC018653.1 LOC100419928 RPS20P29 SLC2A14 ENSG00000290484 FOXJ2 FAM86FP AC092745.5 ENSG00000256589 ENSG00000284687 CLEC4D ENSG00000246115 MFAP5
M6PR AC006581.1 ENSG00000256720 ENSG00000255753 ENSG00000214826 LOC374443 GABARAPL1 KLRK1-AS1 IQSEC3P2 LINC01252 RNU7-60P ETV6 LRP6 BORCS5 LOH12CR2 DUSP16 DDX47 FAM234B LINC01559 AC007527.2 ENSG00000244573 ENSG00000290040 PLBD1 PLBD1-AS1 AC007655.1
RERG STRAP EPS8 DERA LMO3 AC092110.1 RECQL GOLT1B SPX LDHB ENSG00000285854 CMAS ST8SIA1 ENSG00000256371 LINC02955 LINC02909 IRAG2 DNAI7 ETFRF1 AC087239.1 ENSG00000289928 FAM133GP AC022367.1 RASSF8 SSPN
AC055720.1 ENSG00000255968 AC023051.1 ITPR2 BMAL2 FAR2 FAR2-AS1 TMTC1 TSPAN11 DDX11 DDX11-AS1 ENSG00000270926 AMN1 AMN1-AS1 ENSG00000255760 BICD1 BICD1-AS1 ALG10 CPNE8 ENSG00000257718 KIF21A ABCD2 SLC2A13 LRRK2 LINC01779
ZCRB1 SNORA74 ENSG00000291253 PUS7L IRAK4 PLEKHA8P1 ANO6 ARID2 ENSG00000289229 SLC38A1 SLC38A2 SLC38A2-AS1 AMIGO2 PCED1B ENSG00000258352 PCED1B-AS1 ENSG00000257906 RAPGEF3 SLC48A1 AC121338.1 VDR AC121338.2 ENSG00000269514 KANSL2 CCNT1
ADCY6 ADCY6-DT CACNB3 DDX23 RND1 ARF3 ENSG00000272822 AC011603.3 DDN DDN-AS1 RHEBL1 TUBA1A ENSG00000257570 TMBIM6 LINC02396 AQP2 AQP5 AQP5-AS1 RACGAP1 ASIC1 SMARCD1 COX14 AC074032.1 CERS5 AC008147.1
LARP4 DIP2B LETMD1 SCN8A ACVRL1 NR4A1 ENSG00000257830 KRT81 AC055736.1 KRT75 KRT74 ENSG00000258036 ENSG00000257404 TNS2-AS1 SPRYD3 RARG LOC122455340 PFDN5 ENSG00000288663 MYG1 MYG1-AS1 PRR13 ENSG00000257379 PCBP2 RN7SKP289
HOXC11 HOXC9 HOXC-AS2 CMARR HNRNPA1 ENSG00000289154 PDE1B TESPA1 ENSG00000257384 PYM1 RPS26 AC034102.3 PA2G4 ZC3H10 AC034102.7 AC034102.6 SMARCC2 COQ10A STAT2 MIP BAZ2A NACA RDH16 NEMP1 INHBC
INHBE LOC124902947 DCTN2 ARHGEF25 ENSG00000242990 AGAP2-AS1 METTL1 EEF1AKMT3 ENSG00000257921 TSFM ATP23 LOC101060021 SLC16A7 KRT8P19 MON2 RPL14P1 AC078962.2 AC078962.3 RNU6ATAC42P AC026124.2 ENSG00000255866 HMGA2-AS1 ENSG00000256083 TMBIM4 ENSG00000228144
IRAK3 NUP107 LOC100507250 ENSG00000256678 ENSG00000289595 CCT2 MIR3913-1 MIR3913-2 RAB3IP RAB3IP-DT MYRFL ENSG00000257139 CNOT2 PRANCR KCNMB4 PTPRB ENSG00000257302 TSPAN8 AC090116.1 ZFC3H1 THAP2 FAABTP TBC1D15 TRHDE ENSG00000236333
ENSG00000257723 ATXN7L3B AC025257.1 GLIPR1L1 AC121761.2 ENSG00000258077 PHLDA1 PHLDA1-AS1 NAP1L1 OSBPL8 ENSG00000257526 CSRP2 AC124784.1 E2F7 AC074031.1 MYF6 METTL25 CCDC59 TMTC2 AC091214.1 LOC101059974 ENSG00000258128 RNU7-120P ENSG00000257820 DUSP6
AC024909.1 ENSG00000139323 GALNT4 POC1B-GALNT4 ENSG00000270344 ENSG00000279939 LINC02823 LINC02404 EEA1 AC138123.1 SOCS2 SOCS2-AS1 CRADD AC073655.3 NR2C1 RPL14P4 AMDHD1 CCDC38 NEDD1 APAF1 ANKS1B GARIN6 ACTR6 ENSG00000257489 GOLGA2P5
GAS2L3 AC138360.1 ARL1 MYBPC1 CHPT1 ENSG00000258230 PMCH ENSG00000281344 IGF1 AC025265.2 HSP90B1 MIR3652 UQCC6 TDG ENSG00000288744 AC089983.2 ENSG00000279176 ALDH1L2 WASHC4 C12orf75 ENSG00000257611 AC007695.1 AC007649.1 ABTB3 PRDM4
CMKLR1 ANKRD13A VPS29 RAD9B ENSG00000278993 PPTC7 ENSG00000279925 VHRT PHETA1 LINC02356 SH2B3 BRAP ACAD10 ERP29 TMEM116 TRAFD1 ENSG00000257658 HECTD4 PTPN11 OAS2 MIR7106 AC089999.1 SLC8B1 SDSL SPRING1
RNFT2 ENSG00000290033 FBXO21 RFC5 WSB2 PEBP1 SUDS3 LOC124903031 BICDL1 RAB35 RAB35-AS1 GCN1 RPLP0 PXN-AS1 RPS20P31 DYNLL1 NRAV CABP1 MLEC ACADS ENSG00000279001 P2RX7 CAMKK2 RNF34 ENSG00000286586
PSMD9 ENSG00000256950 AC069503.4 CFAP251 BCL7A LRRC43 B3GNT4 DIABLO VPS33A ENSG00000256861 DENR CCDC62 AC027290.1 OGFOD2 ENSG00000256028 KMT5A RILPL2 AC145423.3 TMED2 ENSG00000247373 DDX55 ATP6V0A2 RPL27P12 AC068790.7 AC068790.3
AC068790.2 CCDC92 ZNF664 ENSG00000274874 ENSG00000256827 ENSG00000279527 ENSG00000279071 ENSG00000280354 ENSG00000279121 ENSG00000279334 ENSG00000280444 SCARB1 BRI3BP AACS ENSG00000278866 ENSG00000279171 SLC15A4 AC108704.1 FZD10 FZD10-AS1 ENSG00000279650 STX2 ADGRD1 LINC01257 AC073578.2
ENSG00000256209 ENSG00000279283 EP400 NOC4L DDX51 AC138466.1 LINC02361 ENSG00000279704 FBRSL1 AC131212.1 PGAM5 GOLGA3 ZNF140 ENSG00000284679 TPTE2-AS1 GJA3 GJB2 IL17D AL161772.1 EEF1AKMT1 XPO4 LATS2 SKA3 MRPL57 ENSG00000225777
ENSG00000289217 ENSG00000289332 MTCO3P2 ENSG00000273167 MIR2276 SPATA13-AS1 AMER2 LINC00463 MTMR6 ENSG00000180803 SHISA2 LINC00415 RNF6 AL138966.2 CDK8 USP12 ENSG00000230641 MTIF3 ENSG00000289827 LNX2 ENSG00000186184 GSX1 KATNBL1P1 SLC46A3 ENSG00000236258
LINC00297 ENSG00000236094 MEDAG B3GLCT LOC105370152 AL138708.1 N4BP2L1 ENSG00000270008 KL LINC02343 CCNA1 ALG5 TRPC4 ENSG00000287477 FREM2 ENSG00000271429 FOXO1 ENSG00000214222 RPS28P8 CHCHD2P11 AKAP11 ENOX1 AL162713.2 CCDC122 LACC1
SMIM2-AS1 ENSG00000230731 ENSG00000289852 TSC22D1 ENSG00000225727 AL359706.1 ERICH6B AL359880.1 RCBTB2 AL157813.1 ENSG00000289900 CDADC1 ENSG00000288743 PHF11 RCBTB1 AL137060.3 ENSG00000186047 MIR5693 INTS6-AS1 CKAP2 CKAP2-DT ENSG00000290856 ENSG00000237092 ENSG00000234421 RNU7-88P
ELL2P3 TBC1D4 LMO7 LINC00561 EDNRB OBI1-AS1 LOC780529 RBM26-AS1 MIR92A1 MIR20A MIR18A MIR19A MIR19B1 MIR17 AL354811.1 GPR180 DNAJC3 DNAJC3-DT UGGT2 IPO5 RNF113B AL161896.1 STK24 ENSG00000224418 ENSG00000260992
GAPDHP22 ENSG00000290577 TM9SF2 ENSG00000203441 CLYBL-AS2 AL355338.1 PCCA ENSG00000274605 GGACT NALCN ENSG00000261057 AL138701.2 LIG4 AL161431.1 ENSG00000279237 COL4A2 COL4A1 MIR8073 COL4A2-AS2 COL4A2-AS1 ENSG00000289010 ANKRD10 AL442128.2 ENSG00000225760 TUBGCP3
ATP11A ENSG00000274922 LAMP1 GRK1 ENSG00000233695 GAS6 GAS6-DT LINC00454 ENSG00000260910 ENSG00000232487 CDC16 ENSG00000289904 TTC5 AL356019.1 KLHL33 OSGEP APEX1 RNASE6 RN7SL650P METTL3 TRAV8-6 TRAV18 TRAV25 TRDV2 TRAJ50
TRAJ51 TRAJ47 TRAJ46 TRAJ45 TRAJ24 TRAJ23 ABHD4 AC243965.2 PSMB11 CIROP HOMEZ BCL2L2 PPP1R3E BCL2L2-PABPN1 PABPN1 SLC22A17 EFS CARMIL3 NRL PSME1 IPO4 AL136295.17 TM9SF1 ENSG00000288820 RABGGTA
AL096870.6 AL096870.8 CIDEB LTB4R2 KHNYN CBLN3 CTSG STXBP6 NOVA1 NOVA1-DT PRKD1 ENSG00000278587 RPL12P5 AP4S1 STRN3 HEATR5A HEATR5A-DT DTD2 ENSG00000203546 NUBPL ENSG00000257155 ARHGAP5 ENSG00000258655 RNU6-7 AL161665.2
AL136298.1 NPAS3 EGLN3 EAPP BAZ1A BAZ1A-AS1 ENSG00000151327 NFKBIA INSM2 AL133304.3 AL133304.2 ENSG00000258948 PNN PNN-AS1 MIA2 MIA2-AS1 LRFN5 MIS18BP1 RN7SL1 DNAAF2 ENSG00000259155 KLHDC1 ARF6 MIR6076 SOS2
SAV1 ENSG00000289866 NIN AL133485.3 AL358334.4 FRMD6 GNG2 RTRAF TXNDC16 GPR137C AL365295.2 CNIH1 GMFB CGRRF1 SOCS4 WDHD1 MAPK1IP1L LGALS3 LOC101927690 TOMM20L ENSG00000258658 DACT1 LINC01500 ENSG00000258734 GPR135
JKAMP L3HYPDH CCDC175 PCNX4 PCNX4-DT LOC101927702 ENSG00000258485 ENSG00000258656 CDC50B PRKCH ENSG00000258989 PRKCH-AS2 LINC03033 LINC01303 HIF1A ENSG00000258777 HIF1A-AS3 WDR89 LOC105370532 SGPP1 SYNE2 AL049869.2 PLEKHG3 CHURC1-FNTB CHURC1
MAX FUT8 ENSG00000276116 ATP6V1D EIF2S1 VTI1B RDH11 ZFYVE26 RAD51B RN7SL108P RPL7AP5 RPL12P7 AL133313.1 ZFP36L1 ENSG00000289626 ACTN1 ACTN1-DT ENSG00000289180 AL359317.1 AL133445.2 SRSF5 SMOC1 ENSG00000259033 RNU6-659P ENSG00000258571
AC004817.2 AC004817.5 DCAF4 ZFYVE1 PSEN1 PAPLN ENSG00000258376 RIOX1 ACOT2 DNAL1 AC005520.5 ZNF410 COQ6 FAM161B ABCD4 NPC2 ISCA2 YLPM1 EIF2B2 ACYP1 ZC2HC1C TMED10 AL691403.2 FOS FLVCR2
TTLL5 ERG28 GPATCH2L AC016526.4 AC016526.2 LRRC74A AF111169.2 LINC01629 ENSG00000289347 AC007686.5 CIPC ENSG00000259164 TMED8 SAMD15 SPTLC2 RNA5SP388 AC009396.1 TSHR ENSG00000284959 AL136040.2 FLRT2-AS1 AL135746.1 RNU6-835P EML5 KCNK13
AL096869.3 AL139193.1 TTC7B-AS2 TTC7B GPR68 CCDC88C CCDC88C-DT ENSG00000258446 PPP4R3A ENSG00000279286 FBLN5 ATXN3 CPSF2 NDUFB1 RIN3 LGMN UBR7 GON7 ASB2 SERPINA9 SERPINA12 AL049839.3 AL390254.1 SYNE3 BDKRB1
ATG2B GSKIP PAPOLA ENSG00000260806 AL137786.3 LINC01550 ENSG00000235785 ENSG00000289137 CCDC85C DEGS2 WARS1 WDR25 RN7SKP92 AL163974.1 LINC00523 AL132711.1 ENSG00000225746 SNORD112 SNORD114-20 SNORD114-21 MIR494 LOC105370670 AL137779.1 DYNC1H1 ENSG00000289862
RN7SL546P AMN CDC42BPB ENSG00000289207 EIF5 ENSG00000291313 RNU7-160P BAG5 COA8 ENSG00000256500 MIR4710 INF2 SIVA1 PLD4 LOC124903398 BTBD6 BRF1 CRIP1 TEDC1 IGHV4-4 IGHV3-23 IGHV4-30-2 IGHV4-34 IGHV3-49 IGHV4-55
IGHV4-59 IGHV3-72 IGHV3-73 IGHV4-80 AC023310.4 NIPA2 TUBGCP5 MKRN3 SNRPN ENSG00000214265 SNURF ENSG00000224078 AC124312.3 SNORD116-21 SNORD116-20 MIR4715 ATP10A ATP10A-DT AC127522.1 WHAMMP4 ENSG00000289083 ENSG00000289397 ARHGAP11B-DT ARHGAP11B FAN1
KLF13 OTUD7A ARHGAP11A ENSG00000262728 ARHGAP11A-SCG5 LOC105370759 RYR3 RYR3-DT AVEN EMC7 PGBD4 SLC12A6 ENSG00000261559 GJD2 ENSG00000280396 MEIS2 AC078909.1 LOC105370781 ENSG00000259269 FSIP1 LOC105370941 GPR176 BUB1B ENSG00000137843 ANKRD63
PLCB2 INAFM2 CCDC9B KNSTRN BAHD1 KNL1 RAD51 RAD51-AS1 SUMO2P15 GCHFR C15orf62 RHOV ENSG00000274798 DLL4 CHAC1 OIP5 NUSAP1 RTF1 RPAP1 ENSG00000259838 MGA MAPKBP1 JMJD7-PLA2G4B JMJD7 AC020659.2
RNA5SP393 MIR4310 LOC105370792 SPTBN5 CAPN3 HAUS2 LRRC57 ENSG00000285942 CDAN1 AC090510.4 UBR1 TMEM62 AC068724.1 MIR1282 FRMD5 GOLM2 ENSG00000289277 SPG11 AC025580.3 CEP152 ENSG00000259700 SECISBP2L GABPB1-IT1 RPL32P30 RNU6-90P
MAPK6-DT AC090970.2 AC023906.2 ENSG00000259712 GNB5 ENSG00000259577 MYO5C MYO5A ATOSA DNAAF4 DNAAF4-CCPG1 PRTG NEDD4 TCF12 ENSG00000285253 TCF12-DT CGNL1 AC025271.3 ENSG00000261265 RPS13P7 GCOM1 MYZAP MINDY2 MINDY2-DT ENSG00000259353
ENSG00000259738 SLTM RNF111 MYO1E ENSG00000273721 ICE2 RORA-AS1 ENSG00000259564 ENSG00000291020 ENSG00000166104 TPM1 ENSG00000259498 AC007950.2 HERC1 MIR422A DAPK2 PPIB ANKDD1A SPG21 AC013553.3 AC013553.4 UBAP1L CLPX DPP8 RNU6-19P
SLC24A1 INTS14 MAP2K1 SNAPC5 MIR4512 C15orf61 IQCH-AS1 ENSG00000259512 AC009292.2 ITGA11 LOC105370873 ENSG00000271232 ENSG00000259286 ENSG00000245750 MIR629 UACA LARP6 THAP10 LRRC49 ENSG00000259781 THSD4 ENSG00000260173 HEXA HEXA-AS1 ENSG00000260729
ARIH1 ENSG00000261423 ADPGK ADPGK-AS1 LOXL1-AS1 PML ISLR STRA6 CCDC33 CCDC33-AS1 UBL7 UBL7-DT CLK3 AC100835.1 EDC3 CYP1A1 ENSG00000261606 MPI PRMT2IP NEIL1 ENSG00000275645 PTPN9 SNUPN ENSG00000260235 IMP3
AC105020.6 UBE2Q2 NRG4 TMEM266 SCAPER ENSG00000259652 HMG20A LOC101929457 LINGO1-AS1 LINGO1-AS2 CSPG4P13 AC104758.2 IDH3A DNAJA4 CHRNA5 ENSG00000259555 RPL18P11 MORF4L1 CTSH TMED3 ZFAND6 ABHD17C AC023302.1 ENSG00000259546 LOC128071545
IL16 MEX3B EFL1 SAXO2 ENSG00000259315 ENSG00000279758 WHAMM BTBD1 MIR4515 SH3GL3 ZSCAN2 ENSG00000176700 WDR73 AC115102.1 AC012291.2 RNU6-1280P ENSG00000259367 KLHL25 LINC00052 MED28P6 NTRK3-AS1 LINC01586 AEN ENSG00000259676 MFGE8
FANCI ENSG00000279708 LOC105371031 KIF7 ANPEP ZNF710 ZNF774 AC103739.1 FES MAN2A2 UNC45A ENSG00000258665 CRAT37 SLCO3A1 AC091544.4 ENSG00000259664 SYNM ENSG00000259228 ENSG00000259257 AC015712.1 GCAWKR AC015712.4 ENSG00000272639 ALDH1A3-AS1 AC019254.1
PCSK6 PCSK6-AS1 RNU6-807P TM2D3 ENSG00000289028 RN7SL209P OR4F13P DDX11L10 AXIN1 MRPL28 CAPN15 ENSG00000277142 ENSG00000282907 MCRIP2 WDR90 JMJD8 Z97653.1 ANTKMT CCDC78 CIAO3 AC009041.1 CACNA1H ENSG00000259910 TPSG1 TPSP2
BAIAP3 UQCC4 PERCC1 CRAMP1 IFT140 AL031710.2 MIR3177 NUBP2 SPSB3 IGFALS HAGH FAHD1 RPL3L TBL3 ENSG00000277602 SYNGR3 AC005606.2 NHERF2 MIR1225 PKD1-AS1 AC009065.5 MLST8 PGP ECI1 MIR3677
ABCA3 ABCA17P TBC1D24 AC106820.4 ATP6V0C ENSG00000259784 AMDHD2 MIR3178 PRSS27 FLYWCH2 GREP1 CLDN9 LOC100128770 MMP25 RNU1-22P AC108134.3 LOC124903629 ENSG00000228146 OR1F2P ZNF200 MEFV LINC00921 ENSG00000290183 TRAP1 LOC105371062
LINC01569 ENSG00000288935 GLIS2 AC023830.2 ROGDI GLYR1 SEC14L5 ENSG00000287340 AC018767.2 ENSG00000140650 TMEM186 ENSG00000260350 USP7 EMP2 CIITA ENSG00000280153 DEXI AC007014.2 AC007220.1 SOCS1 RMI2 LOC105371083 LITAF TXNDC11 ENSG00000262420
AC007601.2 AC010333.1 AC010333.3 ENSG00000262097 MRTFB MIR193BHG AC136443.3 MIR3179-1 NTAN1 BMERB1 AC026401.1 NDE1 MARF1 MIR484 AC009152.6 XYLT1 CCP110 KNOP1 IQCK GPRC5B ACSM5 THUMPD1 DCUN1D3 LYRM1 AF001550.1
ABCA15P AC005632.6 METTL9 EEF2K POLR3E ENSG00000280400 SCNN1G COG7 LOC124903667 GGA2 LOC100421173 AC133552.5 IL21R-AS1 TPRKBP2 XPO6 ENSG00000271623 PAWRP2 ATXN2L AC145285.3 SH2B1 TUFM AC133550.3 SPNS1 ENSG00000261067 ENSG00000289080
ENSG00000291188 LOC101928188 KIF22 PRRT2 ENSG00000238045 ENSG00000280893 MVP ASPHD1 KCTD13 ENSG00000247735 DOC2A TLCD3B PPP4C YPEL3 YPEL3-DT CORO1A ENSG00000261416 CD2BP2 ENSG00000260219 MYL11 ZNF785 AC093249.2 ENSG00000288983 PRR14 FBRS
ENSG00000260899 TMEM265 MIR762HG MIR4519 FBXL19 FBXL19-AS1 ORAI3 HSD3B7 ENSG00000279196 STX4 ZNF646 PRSS53 VKORC1 ENSG00000255439 ENSG00000280160 BCKDK KAT8 AC135050.5 PRSS36 PYCARD PYCARD-AS1 ZNF843 AC026471.3 AC074050.2 CLUHP3
ENSG00000261239 ORC6 MYLK3 HDIP1 GPT2 NETO2 ENSG00000260012 AC096996.3 SIAH1 AC026470.3 ENSG00000262950 AC007861.2 ZNF423 ENSG00000280131 AC027348.1 HEATR3 ENSG00000259843 ENSG00000260249 AC007728.3 CYLD MIR3181 LOC102723323 ENSG00000260057 CHD9NB AKTIP
AC109462.1 LPCAT2 GNAO1-DT AMFR MT3 MT2A ENSG00000260549 ENSG00000291105 MT1E MT1X ENSG00000259827 NUP93 NLRC5 ENSG00000279803 RSPRY1 PSME3IP1 ARL2BP AC009090.3 PLLP CIAPIN1 COQ9 ADGRG1 AC018552.2 KATNB1 KIFC3
LOC388282 CNGB1 MMP15 CSNK2A2 AC009107.1 CFAP263 NDRG4 CNOT1 GOT2 ENSG00000245768 ENSG00000260451 LINC02141 LINC02126 ENSG00000246898 ENSG00000260851 TK2 CKLF CKLF-CMTM1 CMTM2 NAE1 PHAF1 B3GNT9 TRADD FBXL8 ENSG00000265690
NOL3 HSD11B2 AC009061.1 ATP6V0D1 ATP6V0D1-DT AC027682.3 CTCF LOC100505942 AC027682.4 ACD PARD6A TSNAXIP1 RANBP10 CENPT NUTF2 PSMB10 ENSG00000261884 AC020978.5 MIR6773 AC020978.4 PLA2G15 SLC7A6 RNA5SP429 AC099314.1 VPS4A
NIP7 COG8 TERF2 CYB5B NQO1 NQO1-DT AARS1 DDX19B ENSG00000260537 ST3GAL2 FCSK MTSS2 ENSG00000279412 ENSG00000260156 ENSG00000279815 ENSG00000279122 HYDIN LOC102723786 CMTR2 AC009097.3 DHODH ZFHX3 HCCAT5 GLG1 MLKL
LOC124900382 AC009163.4 KARS1 ENSG00000166848 NUDT7 WWOX ENSG00000279732 AC009145.2 AC009159.1 ENSG00000279378 ENSG00000259867 CMC2 CENPN ENSG00000286221 ATMIN ENSG00000260213 C16orf46 ENSG00000245059 PKD1L2 MIR4720 ENSG00000279476 ENSG00000279681 ENSG00000279841 MPHOSPH6 ENSG00000261029
ENSG00000280044 CEDORA MLYCD RNA5SP432 AC040169.4 MBTPS1 ENSG00000260018 HSDL1 DNAAF1 ATP2C2-AS1 MEAK7 USP10 CRISPLD2 ZDHHC7 CIBAR2 AC092275.1 GINS2 CLMB AC135012.2 LINC01082 RPL7AP63 MTHFSD FLJ30679 ENSG00000289423 FBXO31
MAP1LC3B ENSG00000260498 AC126696.1 BANP AC134312.6 MVD SNAI3-AS1 SNAI3 RNF166 CTU2 APRT PABPN1L LOC101927793 SLC22A31 ANKRD11 ANKRD11-AS2 AC092120.1 ANKRD11-DT ENSG00000197912 SPATA2L FANCA SPIRE2 TUBB3 DEF8 CENPBD1P
AFG3L1P DBNDD1 DRC4 LIAT1 LOC105371430 ABR AC144836.1 WDR81 MIR22HG AC090617.3 HIC1 AC090617.1 SMG6 SRR TSR1 ENSG00000289388 ENSG00000272911 RAP1GAP2-AS1 SPATA22 TRPV3 TRPV1 CTNS SHPK ENSG00000262304 AC116914.1
CAMKK1 ENSG00000263312 CYB5D2 UBE2G1 SPNS2 ENSG00000229782 AC118754.2 SMTNL2 ZMYND15 CXCL16 PLD2 MINK1 ENO3 SPAG7 AC004771.4 CAMTA2 AC004771.3 ENSG00000262678 KIF1C INCA1 ZNF594 ZNF594-DT AC087500.2 SMIM48 LOC339166
